Organism: Macaca mulatta
Source: Gene Ontology annotations
Aspect: biological process
Evidence codes: IEA electronic annotation

Genes annotated directly: involved in, IEA (8):
CH25H, SETD2, SMPD1, SHFL, SP100, ISG15, IKBKE, SHMT2

Further genes annotated to more specific terms (35):
- SIN3A (SIN3 transcription regulator family member A)
- OAS2 (2'-5'-oligoadenylate synthetase 2)
- MYD88 (MYD88 innate immune signal transduction adaptor)
- IRAK1 (interleukin 1 receptor associated kinase 1)
- LOC694631 (interferon alpha-1/13)
- STAT1 (signal transducer and activator of transcription 1)
- LOC697687
- OAS3 (2'-5'-oligoadenylate synthetase 3)
- IFI27 (interferon alpha inducible protein 27)
- A0A1D5RHF9
- IFIT1 (interferon induced protein with tetratricopeptide repeats 1)
- IRF3 (interferon regulatory factor 3)
- F6ZD94
- IFNAR2 (interferon alpha and beta receptor subunit 2)
- TYK2 (tyrosine kinase 2)
- LOC106995851 (interferon alpha-6)
- IFNA13 (interferon, alpha 13)
- LOC710568 (interferon alpha-4-like)
- TRIM65 (tripartite motif containing 65)
- LOC720763 (interferon-induced transmembrane protein 3-like)
- IFNK (interferon kappa)
- OAS1 (2'-5'-oligoadenylate synthetase 1)
- IFNAR1 (interferon alpha and beta receptor subunit 1)
- OASL (2'-5'-oligoadenylate synthetase like)
- IFNA10 (interferon, alpha 10)
- JAK1 (Janus kinase 1)
- LOC711329 (interferon omega-1)
- LOC710751 (interferon alpha-4-like)
- LOC710487 (interferon alpha-14)
- IRF7 (interferon regulatory factor 7)
- F6ZD87
- LOC709755 (interferon alpha-8)
- STAT2 (signal transducer and activator of transcription 2)
- IFNB1 (interferon beta 1)
- CR2 (complement C3d receptor 2)

GO term: response to type I interferon
Any process that results in a change in state or activity of a cell or an organism (in terms of movement, secretion, enzyme production, gene expression, etc.) as a result of a type I interferon stimulus. Type I interferons include the interferon-alpha, beta, delta, episilon, zeta, kappa, tau, and omega gene families.
Identifier: GO:0034340
Synonyms: response to type I IFN
Parent terms: is a response to cytokine; part of innate immune response
Child terms with annotated genes: cellular response to type I interferon (35)
